Organism: Gallus gallus
Source: Gene Ontology annotations
Aspect: cellular component
Evidence codes: IBA biological aspect of ancestor; IEA electronic annotation

Genes annotated directly: part of, IBA; IEA (5):
EIF2B2, EIF2B3, EIF2B4, EIF2B1, EIF2B5

GO term: eukaryotic translation initiation factor 2B complex
A multisubunit guanine nucleotide exchange factor which catalyzes the exchange of GDP bound to initiation factor eIF2 for GTP, generating active eIF2-GTP. In humans, it is composed of five subunits, alpha, beta, delta, gamma and epsilon.
Identifier: GO:0005851
Synonyms: eIF-2B; eif2B
Parent terms: is a guanyl-nucleotide exchange factor complex; part of cytoplasm
